# NILVADIPINE

Organism: Homo sapiens
Source: Probes & Drugs

Targets (24):
- CACNB2 (calcium voltage-gated channel auxiliary subunit beta 2): inhibitor
- CACNA1H (calcium voltage-gated channel subunit alpha1 H): inhibitor
- CACNB3 (calcium voltage-gated channel auxiliary subunit beta 3): blocker
- CACNA2D1 (calcium voltage-gated channel auxiliary subunit alpha2delta 1): inhibitor
- NR1I2 (nuclear receptor subfamily 1 group I member 2): biochemical pActivity 6.05; cellular pActivity 5.72
- CACNB4 (calcium voltage-gated channel auxiliary subunit beta 4): blocker
- AGTR1 (angiotensin II receptor type 1): biochemical pActivity 4.19
- SCN5A (sodium voltage-gated channel alpha subunit 5): cellular pActivity 6.36
- NR3C1 (nuclear receptor subfamily 3 group C member 1): biochemical pActivity 5.3
- ADORA3 (adenosine A3 receptor): biochemical pActivity 4.7
- SLC29A1 (solute carrier family 29 member 1 (Augustine blood group)): biochemical pActivity 5.45
- TBXA2R (thromboxane A2 receptor): biochemical pActivity 4.46
- CACNB1 (calcium voltage-gated channel auxiliary subunit beta 1): blocker
- CACNA1I (calcium voltage-gated channel subunit alpha1 I): inhibitor
- PTGS2 (prostaglandin-endoperoxide synthase 2): biochemical pActivity 4.42
- CACNA1S (calcium voltage-gated channel subunit alpha1 S): biochemical pActivity 8.98
- CACNA1F (calcium voltage-gated channel subunit alpha1 F): blocker; drug target
- ABCB1 (ATP binding cassette subfamily B member 1): cellular pActivity 4.75
- CACNA1D (calcium voltage-gated channel subunit alpha1 D): biochemical pActivity 8.98
- CACNA1C (calcium voltage-gated channel subunit alpha1 C): biochemical pActivity 8.98
- CACNA1G (calcium voltage-gated channel subunit alpha1 G): inhibitor
- CACNA2D3 (calcium voltage-gated channel auxiliary subunit alpha2delta 3): inhibitor
- PDE4D (phosphodiesterase 4D): biochemical pActivity 5.09
- CCKBR (cholecystokinin B receptor): biochemical pActivity 4.91
